Compounds and their targets, Probes & Drugs
Organism: Homo sapiens

FE 203799: GLP2R (agonist; drug target)
glepaglutide: GLP2R (cellular pActivity 9.74)
Elsiglutide (acetate) : GLP2R (cellular pActivity 9.74)
glucagon-like peptide 2-(2-33): GLP2R (partial agonist; biochemical pActivity 6.1)
glucagon-like peptide 2-(3-33): GLP2R (partial agonist; biochemical pActivity 6.6)
glucagon-like peptide 2-(3-33): GLP2R (partial agonist; biochemical pActivity 7.4; cellular pActivity 7.51)
GLP-2-(1-29) (rat): GLP2R (partial agonist; biochemical pActivity 9.5)
PD193168: GLPG (binding agent; covalent)
PD193771: GLPG (binding agent; covalent)
PD193326: GLPG (inhibitor; covalent)
PD194554: GLPG (inhibitor; covalent)
PD194616: GLPG (inhibitor; covalent)
PD194620: GLPG (inhibitor; covalent)
PD194623: GLPG (inhibitor; covalent)
PD194689: GLPG (inhibitor; covalent)
PD194693: GLPG (inhibitor; covalent)
PD194695: GLPG (inhibitor; covalent)
PD194905: GLPG (substrate; covalent)
PD136044: GLR1 (covalent)
PD136046: GLR1 (covalent)
PD136047: GLR1 (covalent)
PD136049: GLR1 (covalent)
PD136050: GLR1 (covalent)
PD136048: GLR1 (covalent; biochemical pActivity 4.07)
PD136045: GLR1 (covalent; biochemical pActivity 4.18); GSTA1 (covalent)
cyanotriphenylborate: GLRA1 (blocker; biochemical pActivity 5.9); GLRB (blocker; biochemical pActivity 5.35); GLRA2 (blocker; biochemical pActivity 4.7)
fructose: GLRA1 (cellular pActivity 4.9)
PD181052: GLRA1 (cellular pActivity 5.36); GLRA2 (cellular pActivity 5.01)
PD179269: GLRA2 (cellular pActivity 5.11); GLRA1 (cellular pActivity 5.14)
AM-1488: GLRA3 (cellular pActivity 6.35); GLRA1 (cellular pActivity 6.77); GLRB (cellular pActivity 6.77)
ginkgolide X: GLRB (antagonist); GLRA2 (antagonist); GLRA1 (antagonist)
BPTES: GLS (biochemical pActivity 6.7); GLUD2 (biochemical pActivity 6.85)
UPGL00004: GLS (biochemical pActivity 7.54)
Glutaminase-IN-1: GLS (biochemical pActivity 9.0)
Telaglenastat: GLS (inhibitor, modulator; biochemical pActivity 8.3; drug target); GLUD2 (biochemical pActivity 7.97); GLS2 (modulator)
IPN60090: GLS (inhibitor; biochemical pActivity 7.51; cellular pActivity 7.8)
MOXIDECTIN: GLUCLX (binding agent)
PD059880: GLUD1 (biochemical pActivity 4.82); ADH1A (biochemical pActivity 8.55)
ALUMINUM CHLORIDE: GLUD1 (inactivator)
Glutaminase-IN-3: GLUD2 (biochemical pActivity 6.44); GLS (biochemical pActivity 6.62)
